Organism: Candida tropicalis MYA-3404
Source: Gene Ontology annotations
Aspect: molecular function
Evidence codes: IEA electronic annotation

Genes annotated directly (2):
- CYT2 (cytochrome c1 heme lyase): enables, IEA
- CYC3: enables, IEA

GO term: holocytochrome-c synthase activity
Catalysis of the reaction: holocytochrome c = apocytochrome c + heme.
Identifier: GO:0004408
Parent terms: is a carbon-sulfur lyase activity; is a catalytic activity, acting on a protein
